Organism: Bos taurus
Source: Gene Ontology annotations
Aspect: molecular function
Evidence codes: IBA biological aspect of ancestor; IEA electronic annotation; ISS sequence or structural similarity; NAS non-traceable author statement

Genes annotated directly (2):
- FERMT3 (FERM domain containing kindlin 3): enables, ISS; IBA
- SPP1 (secreted phosphoprotein 1): enables, IEA; ISS; IBA

Genes annotated directly: enables, IEA; ISS (5):
- IL1B (interleukin 1 beta)
- CD9 (CD9 molecule)
- FGF2 (fibroblast growth factor 2)
- SELP (selectin P)
- VWF (von Willebrand factor)

Genes annotated directly: enables, IBA; IEA (4):
ITGB6, CCN2, FN1, ADAM15

Genes annotated directly: enables, IEA (40):
A0A3Q1MIH3, ADAM17, CD226, CDH26, COL16A1, COL4A3, COMP, F11R, FAP, FBLN1, ICAM1, ICAM3, ICAM5, IGF1, ITGA5, ITGAV, JAML, KDR, LAMA5, LAMB2, LGALS8, LOC132342121, LOC534578, MYH9, NISCH,
NPNT, P4HB, PTPN2, PTPRZ1, S1PR2, SEMA7A, SRC, SVEP1, SYK, TCAM1, THBS1, THY1, TLN1, UTRN, VCAM1

Genes annotated directly: enables, IBA (15):
CCN4 CCN5 CCN6 ITGB1 ITGB1BP1 ITGB2 ITGB3 ITGB4 ITGB5 ITGB8 ITGBL1 LAMB1 P31098 TLN2 TNN

Genes annotated directly: enables, ISS; IEA (5):
- FGF1 (fibroblast growth factor 1)
- ILK
- ISG15 (ISG15 ubiquitin like modifier)
- PLPP3 (phospholipid phosphatase 3)
- SLC6A4 (solute carrier family 6 member 4)

Genes annotated directly: enables, ISS (5):
- CD151 (CD151 molecule)
- IGF2 (insulin like growth factor 2)
- FBLN5 (fibulin 5)
- CD81 (CD81 molecule)
- PPIA (peptidylprolyl isomerase A)

Complexes and other annotated entities (1):
- Thrombospondin 1 complex: enables, NAS PMID:15094115

Further genes annotated to more specific terms (2):
EMILIN1, MADCAM1

GO term: integrin binding
Binding to an integrin.
Identifier: GO:0005178
Parent terms: is a signaling receptor binding; is a protein-containing complex binding; is a cell adhesion molecule binding
Child terms with annotated genes: integrin binding involved in cell-matrix adhesion (4)
